Set: dck
Organism: Homo sapiens
Source: Harmonizome dataset GeneRIF Biological Term Annotations
Set type: biological term
Association: gene-biological term associations from literature-supported statements describing functions of genes
Measurement: association by literature curation
deoxycytidine kinase. Deoxycytidine kinase (DCK) is required for the phosphorylation of several deoxyribonucleosides and their nucleoside analogs. Deficiency of DCK is associated with resistance to antiviral and anticancer chemotherapeutic agents. Conversely, increased deoxycytidine kinase activity is associated with increased activation of these compounds to cytotoxic nucleoside triphosphate derivatives. DCK is clinically important because of its relationship to drug resistance and sensitivity. [provided by RefSeq, Jul 2008] (NCBI Entrez Gene Database, 1633)

Genes (12):
- ABCG2 (ATP binding cassette subfamily G member 2 (JR blood group))
- CDA (cytidine deaminase)
- CSNK1D (casein kinase 1 delta)
- DCK (deoxycytidine kinase)
- DGUOK (deoxyguanosine kinase)
- NT5C2 (5'-nucleotidase, cytosolic II)
- NT5C3A (5'-nucleotidase, cytosolic IIIA)
- PPP2CA (protein phosphatase 2 catalytic subunit alpha)
- SLC29A1 (solute carrier family 29 member 1 (Augustine blood group))
- TK1 (thymidine kinase 1)
- TK2 (thymidine kinase 2)
- TP53 (tumor protein p53)
